GO term: TBP-class protein binding
Species: Danio rerio
Database: Gene Ontology annotations
Description: Binding to a member of the class of TATA-binding proteins (TBP), including any of the TBP-related factors (TRFs).
Identifier: GO:0017025
Parent terms: is a general transcription initiation factor binding
Aspect: molecular function
Evidence codes: IBA biological aspect of ancestor; IEA electronic annotation

Genes annotated directly (4):
- brf1b (BRF1 general transcription factor IIIB subunit b): enables, IEA
- brf2 (BRF2 general transcription factor IIIB subunit): enables, IBA
- btaf1 (B-TFIID TATA-box binding protein associated factor 1): enables, IEA
- taf1 (TAF1 RNA polymerase II, TATA box binding protein (TBP)-associated factor): enables, IEA; IBA
